GO term: new mitotic spindle pole body
Species: Schizosaccharomyces pombe
Database: Gene Ontology annotations
Description: The spindle pole body that is formed by spindle pole body duplication, and to which proteins involved in mitotic exit signaling (for example, the septation initiation network in fission yeast) localize.
Identifier: GO:0071958
Synonyms: new SPB
Parent terms: is a mitotic spindle pole body
Aspect: cellular component
Evidence codes: IBA biological aspect of ancestor; IDA direct assay

Genes annotated directly (10):
- mob1 (Sid2-Mob1 kinase complex regulatory subunit Mob1): is active in, IDA PMID:15933715
- pcp1 (gamma tubulin complex linker, pericentrin/kendrin Pcp1): is active in, IDA (existence overlaps mitotic prometaphase) PMID:24963130
- cdc13 (G2/M B-type cyclin Cdc13): is active in, IDA (existence overlaps mitotic prophase) PMID:1699136
- cdc7 (serine/threonine protein kinase SIN pathway Cdc7): is active in, IDA (existence overlaps mitotic anaphase) PMID:10381387; IDA PMID:16325501; IDA (existence overlaps mitotic anaphase B) PMID:19736319; IDA (existence overlaps mitotic telophase) PMID:19736319; 3 more
- sad1 (protein Sad1): is active in, IDA (existence overlaps mitotic G1 phase) PMID:28619713
- cdc14 (SIN component Cdc14): is active in, IDA (existence overlaps mitotic telophase) PMID:10775265; IBA
- cdc2 (cyclin-dependent protein kinase Cdk1/Cdc2): is active in, IDA (existence overlaps mitotic prophase) PMID:1699136
- nak1 (PAK-like kinase Nak1): is active in, IDA (existence overlaps mitotic anaphase) PMID:16096637
- sid1 (PAK-like GC kinase Sid1): is active in, IDA (existence overlaps mitotic anaphase) PMID:10775265; IDA (existence overlaps mitotic telophase) PMID:10775265
- pmo25 (mo25 family protein Pmo25): is active in, IDA (existence overlaps mitotic anaphase) PMID:16096637; IDA (existence overlaps mitotic anaphase) PMID:16325501
